Compound: MLS1547
Species: Homo sapiens
Database: Probes & Drugs

Targets (13):
- DRD2 (dopamine receptor D2): biased agonist; biochemical pActivity 8.23
- FBXO3 (F-box protein 3): biochemical pActivity 5.0
- KDM4E (lysine demethylase 4E): biochemical pActivity 4.4
- KMT2A (lysine methyltransferase 2A): biochemical pActivity 4.55
- L3MBTL1 (L3MBTL histone methyl-lysine binding protein 1): biochemical pActivity 5.35
- LMNA (lamin A/C): biochemical pActivity 4.9
- MAPK1 (mitogen-activated protein kinase 1): biochemical pActivity 4.5
- MAPT (microtubule associated protein tau): biochemical pActivity 4.8
- NOD2 (nucleotide binding oligomerization domain containing 2): biochemical pActivity 5.09
- NPSR1 (neuropeptide S receptor 1): biochemical pActivity 5.3
- RORC (RAR related orphan receptor C): biochemical pActivity 6.4
- SKA: biochemical pActivity 5.25
- TGR: biochemical pActivity 4.35
